GO term: commitment of neuronal cell to specific neuron type in forebrain
Species: Macaca mulatta
Database: Gene Ontology annotations
Description: The commitment of neuronal precursor cells to become specialized types of neurons in the forebrain.
Identifier: GO:0021902
Parent terms: is a forebrain neuron fate commitment
Aspect: biological process
Evidence codes: IBA biological aspect of ancestor

Genes annotated directly (1):
- TBR1 (T-box brain transcription factor 1): involved in, IBA
